Organism: Homo sapiens
Source: Harmonizome dataset GeneRIF Biological Term Annotations
Set type: biological term
Association: gene-biological term associations from literature-supported statements describing functions of genes
Measurement: association by literature curation

Genes (9):
RBM10, BRMS1, BAX, MAPKAP1, TGFB1, PUS1, SRA1, RBMX, RBM3

Set: rbm
